microRNA set: DNAJC16
Species: Homo sapiens
Database: miEAA, NPInter mature

microRNAs (60):
hsa-miR-106a-3p, hsa-miR-106b-3p, hsa-miR-1248, hsa-miR-127-5p, hsa-miR-1279, hsa-miR-130a-3p, hsa-miR-130b-3p, hsa-miR-135a-5p, hsa-miR-135b-3p, hsa-miR-150-3p, hsa-miR-17-3p, hsa-miR-186-3p, hsa-miR-199a-3p, hsa-miR-199b-3p, hsa-miR-19a-3p, hsa-miR-19b-1-5p, hsa-miR-200b-5p, hsa-miR-200c-3p, hsa-miR-203a-3p, hsa-miR-20a-3p, hsa-miR-20b-3p, hsa-miR-21-3p, hsa-miR-2861, hsa-miR-298, hsa-miR-29b-2-5p,
hsa-miR-301a-3p, hsa-miR-301b-3p, hsa-miR-3187-3p, hsa-miR-32-3p, hsa-miR-340-5p, hsa-miR-3666, hsa-miR-375-3p, hsa-miR-4268, hsa-miR-4280, hsa-miR-429, hsa-miR-4295, hsa-miR-454-3p, hsa-miR-488-3p, hsa-miR-505-3p, hsa-miR-509-3p, hsa-miR-513a-3p, hsa-miR-516a-3p, hsa-miR-516b-3p, hsa-miR-519a-3p, hsa-miR-519b-3p, hsa-miR-519c-3p, hsa-miR-519d-3p, hsa-miR-526b-3p, hsa-miR-539-5p, hsa-miR-548t-5p,
hsa-miR-558, hsa-miR-575, hsa-miR-578, hsa-miR-584-5p, hsa-miR-628-3p, hsa-miR-630, hsa-miR-6835-3p, hsa-miR-770-5p, hsa-miR-93-3p, hsa-miR-936
